Organism: Homo sapiens
Source: Harmonizome dataset NURSA Protein Complexes
Set type: protein complex
Association: protein-protein complex associations by identification of protein in complex recovered using IP-MS
Measurement: protein complex by immuno-precipitation followed by mass spectrometry

Genes (232):
PCBP3, ACTR5, EIF4A3, MSH6, RRN3, PNO1, CCT6A, SRRM2, DCD, TUBB6, CKAP5, TRIP13, UBTF, PCBP2, UBR4, GTF3C1, MYBBP1A, ROCK1, KIFC1, HDAC1, RPA1, ROCK2, MYO1E, NUP133, ELOA,
RACGAP1, HSPA6, KLHL7, ACACA, POC1A, HSP90AB1, ACTG2, NUMA1, RPRD2, UBA52, PCBP1, POLR1B, HNRNPM, WDR33, UVRAG, VIM, KPNA1, ACTG1, TBL1XR1, CCT4, TMEM108, KCMF1, SKIC2, ARHGEF2, RFC5,
EIF4A1, RUVBL2, SMC2, F13A1, HDLBP, RANGAP1, DDB1, HSPA1B, HSPA2, TOPBP1, FIP1L1, EEF1A2, LMNA, MTREX, EPRS1, NPM1, SYMPK, TPR, TCOF1, HSPA1L, SP1, ANLN, PDCD10, FUBP3, DDX39A,
RAVER1, GTF3C5, POLR1C, KIF22, XRCC6, SMC3, RIF1, TARDBP, HS2ST1, DDX52, BLM, DSP, MTA3, TNN, LDB2, OSBPL10, MLH1, TAF6, RFX5, TXNDC11, TUSC1, DIDO1, DDX5, CCT8, KIF2C,
RBM39, TTF2, LAS1L, CPSF2, CDK9, TUBA3E, KIF3B, HUWE1, TUBB2A, NAT10, GTF2I, HCFC1, MAD1L1, SMARCA5, ATAD2, XPO1, EIF4A2, DHX15, EFTUD2, SLIT2, MKI67, TUBA1C, RFC2, HLTF, IGFBP3,
PLIN3, TUBB4B, FUBP1, NES, RBM25, ATAD5, CLASP1, CSTF2T, HSPB1, HSP90AA1, HRNR, PRPF40A, SEPTIN9, NOLC1, LMNB2, EEF1A1, HNRNPLL, WRNIP1, XPO4, POLR1E, DDX3Y, XRCC5, TNRC18, API5, SMARCC2,
BECN1, UBAP2L, DNM2, TCP1, CBX8, NUP160, CTTN, SEPTIN2, PUM1, PIK3C3, CCT2, TRIM21, RAD50, SF3B3, CPSF1, PUF60, RFC3, NCOR1, CCNT1, DDX17, DDX46, WDR5, CLASP2, HNRNPU, HSPA5,
IQGAP1, CDC7, TUBB, TUBA4A, POLR1G, GCN1, SYDE1, DDX3X, PHF8, TOP2A, CEP170, ADD1, HSPA8, CNOT1, RFC4, PDS5A, MATR3, CCAR2, CCT7, SSBP3, CCT3, RBM10, PRKCSH, COIL, MTCL1,
POLR1A, NELFB, PARP1, CCAR1, LARP7, PTBP1, PIK3R4, CHD8, KIF23, RXRB, SEPTIN8, RGPD4, CCT5, RUVBL1, SFPQ, TRIM28, FASN, SEPTIN10, RFC1, C4B, BAZ1A, SMARCA4, U2AF1, RNF40, TOP1,
PBRM1, MED17, KPNB1, PRPF6, RNF20, SMC4, HNRNPK

Gene set: BL1730 (SPEN)
